Organism: Mus musculus
Source: Mouse Genome Informatics, Mammalian Phenotype annotations of single-gene genotypes

Genes whose perturbation gives this phenotype (3):
- Prodh (proline dehydrogenase): Prodh<m1Kara>/Prodh<m1Kara> PMID:10192398
- Rora (RAR-related orphan receptor alpha): Rora<sg>/Rora<sg> PMID:6127146
- Slc38a8 (solute carrier family 38, member 8): Slc38a8<em1Cya>/Slc38a8<em1Cya> PMID:36735752

Phenotype: decreased aspartic acid level
reduction in the amount of aspartic acid (2-aminobutanedioic acid) or its anion form, aspartate
Identifier: MP:0030743
Synonyms: decreased aspartate level; reduced aspartate level; reduced aspartic acid level
Parent terms: is a decreased amino acid level; is a abnormal aspartic acid level
